regulation of asymmetric cell division
Mus musculus, Gene Ontology annotations

Any process that modulates the frequency, rate or extent of asymmetric cell division.

Identifier: GO:0009786
Parent terms: is a regulation of cell division
Regulates: regulates asymmetric cell division
Child terms with annotated genes: negative regulation of asymmetric cell division (1)
Aspect: biological process
Evidence codes: IBA biological aspect of ancestor; IEP expression pattern; IMP mutant phenotype

Genes annotated directly (4):
- Insc (INSC spindle orientation adaptor protein): involved in, IBA
- Pax6 (paired box 6): acts upstream of or within, IMP (regulates asymmetric cell division) PMID:22031545
- Pou5f1 (POU domain, class 5, transcription factor 1): involved in, IEP PMID:21258368
- Wnt9b (WNT family member 9B): acts upstream of or within, IMP PMID:19543268

Further genes annotated to more specific terms (1):
Aspm
